# homologous chromosome pairing at meiosis

Organism: Bos taurus
Source: Gene Ontology annotations
Aspect: biological process
Evidence codes: IBA biological aspect of ancestor; IEA electronic annotation; ISS sequence or structural similarity

The meiotic cell cycle process where side by side pairing and physical juxtaposition of homologous chromosomes is created during meiotic prophase. Homologous chromosome pairing begins when the chromosome arms begin to pair from the clustered telomeres and ends when synaptonemal complex or linear element assembly is complete.

Genes annotated directly (5):
- IHO1 (interactor of HORMAD1 1): involved in, IBA; IEA
- PSMC3IP (PSMC3 interacting protein): involved in, IBA; IEA
- SIRT7 (sirtuin 7): involved in, ISS
- SKP1 (S-phase kinase associated protein 1): involved in, ISS
- TERB2 (telomere repeat binding bouquet formation protein 2): involved in, ISS; IBA

Genes annotated directly: involved in, IBA (4):
RNF212B, KASH5, MEI4, FANCD2

Genes annotated directly: involved in, IEA (5):
SPATA22, DMC1, TERB1, TEX15, C10H14orf39

Further genes annotated to more specific terms (15):
- A0A3Q1LIK2
- BAG6 (BAG cochaperone 6)
- C3H1orf146 (chromosome 3 C1orf146 homolog)
- HORMAD1 (HORMA domain containing 1)
- HORMAD2 (HORMA domain containing 2)
- MEIOC (meiosis specific with coiled-coil domain)
- MSH5 (mutS homolog 5)
- SHOC1 (shortage in chiasmata 1)
- SYCE1 (synaptonemal complex central element protein 1)
- SYCE1L (synaptonemal complex central element protein 1 like)
- SYCE3 (synaptonemal complex central element protein 3)
- SYCP1 (synaptonemal complex protein 1)
- TEX11 (testis expressed 11)
- TEX12 (testis expressed 12)
- TRIP13 (thyroid hormone receptor interactor 13)

Identifier: GO:0007129
Parent terms: is a chromosome organization involved in meiotic cell cycle; part of homologous chromosome segregation
Child terms with annotated genes: synaptonemal complex assembly (16); chiasma assembly (1)
